# GO0030854 positive regulation of granulocyte differentiation

Organism: Rattus norvegicus
Source: miEAA, miRWalk GO mature

microRNAs (1):
- rno-miR-290
